plasma membrane (part 2 of 10)
Homo sapiens, Gene Ontology annotations

The membrane surrounding a cell that separates the cell from its external environment. It consists of a phospholipid bilayer and associated proteins.

Identifier: GO:0005886
Synonyms: cell membrane; cellular membrane; cytoplasmic membrane; plasmalemma
Parent terms: is a membrane; part of cell periphery
Child terms with annotated genes: cornified envelope (60); immunological synapse (53); phagocytic cup (31); external side of plasma membrane (386); cytoplasmic side of plasma membrane (178); lateral plasma membrane (72); extrinsic component of plasma membrane (104); leading edge membrane (189); cell trailing edge membrane (2); growth cone membrane (8); sarcolemma (140); cell body membrane (31); tetraspanin-enriched microdomain (10); sperm plasma membrane (13); plasma membrane region (1373); plasma membrane protein complex (666); apical plasma membrane urothelial plaque (4)
Aspect: cellular component
Further genes annotated only to more specific terms: 430
Evidence codes: EXP inferred from experiment; HDA high-throughput direct assay; IBA biological aspect of ancestor; IC inferred by curator; IDA direct assay; IEA electronic annotation; IGI genetic interaction; IMP mutant phenotype; IPI physical interaction; ISM sequence model; ISS sequence or structural similarity; NAS non-traceable author statement; RCA reviewed computational analysis; TAS traceable author statement

Genes annotated directly, continued:
- SLC43A2: is active in, IBA | located in, EXP PMID:30379325; TAS; IEA
- PTP4A1: located in, EXP PMID:10940933; EXP PMID:15571731; IEA
- JADE1: located in, IDA PMID:23001567
- ICAM3: is active in, IBA | located in, NAS PMID:1448173; IDA PMID:23775590; NAS PMID:8459213; TAS PMID:8459213; 2 more
- SDCBP2: is active in, IBA | located in, IC PMID:11152476; IDA PMID:15961997; IEA
- S1PR1: is active in, IBA | located in, IDA PMID:22344443; EXP PMID:29185452; TAS PMID:8626678; TAS; 1 more
- NCR2: located in, TAS PMID:10049942; TAS; IEA
- IL12B: located in, IPI PMID:11114383
- ABCA6: located in, IDA (part of brain microvascular endothelial cell; part of endothelial cell of umbilical vein) PMID:23137377; TAS; IEA
- SLC8A1: is active in, IBA | located in, IDA; EXP PMID:11241183; IDA PMID:1374913; EXP PMID:1476165; 4 more
- CUL1: located in, IDA PMID:19617556
- CCR2: located in, IDA; TAS PMID:10741397; IDA PMID:15995708; IDA PMID:18587271; 4 more
- SLC12A2: is active in, IDA (part of colon epithelial cell; part of kidney) PMID:7629105 | located in, TAS PMID:7629105; TAS
- HLA-F: located in, IDA PMID:16709803; IDA PMID:23851683; IDA PMID:27455421; TAS; 1 more
- PLP1: is active in, IBA | located in, IDA PMID:24103481; IEA
- ITGA2B: is active in, IDA PMID:20020534 | located in, TAS; IEA
- NECTIN1: is active in, IDA PMID:21325282; IDA PMID:34587223; IBA; IEA | located in, EXP PMID:11356977; EXP PMID:38857290; TAS; IEA
- TRBJ2-1: located in, NAS PMID:20452950; IEA
- ADGRL4: is active in, IBA | located in, EXP PMID:23871637; ISS; IEA
- ATP2B3: is active in, IBA | located in, IDA; IDA PMID:18029012; EXP PMID:25953895; TAS PMID:8765088; 2 more
- RTN4R: is active in, IBA | located in, IDA; EXP PMID:12426574; EXP PMID:12694398; EXP PMID:12839991; 5 more
- C2: located in, NAS PMID:19783065; NAS PMID:6906228
- PHLPP1 (PH domain and leucine rich repeat protein phosphatase 1): located in, EXP PMID:21804599; IEA
- IGHV1-69-2: located in, NAS PMID:20176268; NAS PMID:22158414; IEA
- JUP: located in, IDA; EXP PMID:11790773; IDA PMID:14661054; IDA PMID:20859650; 3 more
- KLRF2: is active in, IBA | located in, IDA PMID:20194751; IEA
- GPR32: is active in, IBA | located in, TAS PMID:9653656; TAS; IEA
- TRBV17: is active in, IBA | located in, NAS PMID:20452950; IEA
- PLLP: is active in, IBA | located in, IDA PMID:26002055; IEA
- TMEM163 (transmembrane protein 163): is active in, IDA PMID:25130899 | located in, IEA
- SLC3A2: located in, IDA; IDA PMID:11311135; EXP PMID:11389679; IDA PMID:11557028; 14 more
- RHPN2: located in, IDA PMID:25071083
- LMBR1L: is active in, IBA | located in, IDA PMID:11287427; IDA PMID:17991420; IDA PMID:31073040; IEA
- NECTIN2: is active in, IDA PMID:16304049; IC PMID:28515320; IBA | located in, TAS PMID:9657005; TAS; IEA
- CD19: is active in, IBA | located in, EXP PMID:1373518; EXP PMID:1383329; IDA PMID:16672701; EXP PMID:1702139; 5 more
- TMPRSS5: is active in, IBA | located in, IDA PMID:17918732; IEA
- TAAR8: is active in, IDA PMID:25391046; IBA | located in, IEA
- TRBJ1-3: located in, NAS PMID:20452950; IEA
- EFNA5: is active in, IC PMID:11870224; IDA (part of astrocyte of the cerebral cortex) PMID:7748564; ISS; IBA; 1 more | located in, TAS; IEA
- EPHB3 (EPH receptor B3): is active in, IBA | located in, IDA PMID:15536074; IDA PMID:8397371; TAS; IEA
- GFRAL (GDNF family receptor alpha like): located in, IDA; IDA PMID:28953886; IEA
- ACKR2: located in, EXP PMID:18201974; IDA PMID:23633677; TAS PMID:9364936; TAS; 1 more
- CLTRN (collectrin, amino acid transport regulator): is active in, IBA | located in, IDA PMID:21907142; IDA PMID:22628310; IEA
- RAET1E: located in, NAS PMID:15240696; TAS
- NCS1: located in, IDA; IDA PMID:12783849; EXP PMID:17555535; IEA
- MC4R: is active in, IBA | located in, TAS PMID:10585465; EXP PMID:25163632; IDA PMID:39951488; TAS; 1 more
- ASAH2: is active in, IBA | located in, EXP PMID:15845354; IDA PMID:30154232; ISS; IEA
- PIP4K2A: is active in, IBA | located in, IDA PMID:30718367; ISS; IEA
- IGKV1D-8: located in, NAS PMID:20176268; NAS PMID:22158414; IEA
- MERTK: is active in, IBA | located in, IDA; EXP PMID:32640697; TAS PMID:8086340; TAS; 1 more
- TGFA: located in, NAS PMID:10918572; IEA
- IL5: located in, NAS PMID:1495999
- CLPTM1: located in, TAS PMID:9828125
- GHRHR: is active in, IBA | located in, IDA PMID:10461027; TAS; IEA
- IGLC2: located in, NAS PMID:20176268; NAS PMID:22158414; TAS; IEA
- FLRT3: located in, IDA; NAS PMID:10644439; IDA PMID:14706654; IDA PMID:26235030; 3 more
- RPS3: located in, IDA PMID:22510408
- BRS3: is active in, IBA | located in, NAS PMID:9367152; IEA
- IGLV2-18: located in, NAS PMID:20176268; NAS PMID:22158414; IEA
- CCRL2: located in, IDA; IDA PMID:20002784; TAS PMID:9473515; TAS; 1 more
- FRS2: located in, TAS PMID:9660748; TAS; IEA
- KCNMB3: located in, IDA PMID:10692449; TAS
- GRB14: is active in, IBA | located in, IDA PMID:11278563
- ADGRL3: is active in, IBA | located in, IDA PMID:26235030; IEA
- IL1R1: is active in, IBA | located in, TAS PMID:2530587; TAS; IEA
- RRH: is active in, IBA | located in, TAS PMID:9275222
- LRATD2 (LRAT domain containing 2): located in, IDA PMID:12477722
- IL1RAP: is active in, IC PMID:10854325; IBA | located in, NAS PMID:23847621; TAS PMID:7775431; TAS; IEA
- C5: located in, NAS PMID:30552328
- GPR39: is active in, IBA | located in, EXP PMID:26365466; TAS PMID:9441746; TAS; IEA
- MDGA2: located in, IDA PMID:41570816; TAS; IEA
- TTYH3: is active in, IBA | located in, IDA PMID:15010458; IDA PMID:34385445; TAS; IEA
- GPC1: located in, IDA; TAS PMID:2148568; TAS; IEA
- CDH15: located in, IDA; TAS PMID:9545347; TAS; IEA
- FLT1: is active in, IBA | located in, IDA; IDA PMID:11513746; TAS PMID:8248162; TAS; 1 more
- VHL: located in, EXP PMID:19584355; IEA
- CCR1: located in, IDA (part of monocyte) PMID:10660125; IMP PMID:15001559; IDA PMID:15474493; IDA PMID:18587271; 3 more
- RNF144A: located in, EXP PMID:30171075; IEA
- RAC1: is active in, IBA | located in, IDA PMID:10036235; EXP PMID:1643658; EXP PMID:22843693; NAS PMID:27048830; 3 more
- ARRDC1: located in, IDA PMID:22315426; IDA PMID:23236378; IDA PMID:27462458; IEA
- IL6ST: is active in, IC PMID:19386761; IDA PMID:19915009; IC PMID:39532904; IC PMID:8637716; 1 more | located in, IDA; IDA PMID:19915009; NAS PMID:36930708; TAS; 1 more
- ICOSLG: is active in, IDA PMID:11007762 | located in, IDA; EXP PMID:11390480; EXP PMID:30498080; TAS; 1 more
- PLXNB2: is active in, IDA PMID:12533544; IBA | located in, ISS; IEA
- PDIA6: located in, EXP PMID:15466936; IEA
- APH1A: located in, IDA PMID:15274632; TAS
- RAB35: is active in, IBA | located in, IDA PMID:16950109; EXP PMID:21951725; IDA PMID:30905672; IEA
- IGKC: located in, NAS PMID:20176268; NAS PMID:22158414; TAS; IEA
- TRPV4: is active in, IBA | located in, IDA PMID:15753126; EXP PMID:16293632; EXP PMID:16403833; EXP PMID:21964574; 6 more
- SLC29A1: is active in, IBA; IEA | located in, IDA (part of brain microvascular endothelial cell; part of endothelial cell of umbilical vein) PMID:23137377; EXP PMID:23219802; TAS PMID:8986748; TAS; 1 more
- SCIMP: located in, EXP PMID:21930792; IEA
- WNK2: located in, EXP PMID:18593598; IEA
- CLU: is active in, IDA PMID:30333625
- PROCR: located in, TAS PMID:7929370; TAS
- SLC52A3: is active in, IBA; IEA | located in, IDA PMID:20463145; IDA PMID:22273710; EXP PMID:27702554; EXP PMID:29428966; 3 more
- ATP1A2: is active in, IBA; IEA | located in, IDA PMID:12539047; IGI with ATP1B1 PMID:19372756; IGI with ATP1B1 (part of cardiac muscle cell) PMID:19751721; TAS; 1 more
- IGLV3-32 (immunoglobulin lambda variable 3-32 (non-functional)): located in, NAS PMID:20176268; NAS PMID:22158414; IEA
- CD99: is active in, IBA | located in, TAS PMID:2465491; TAS
- VSIG2: located in, TAS PMID:9862345
- LSR: is active in, IBA | located in, IDA; EXP PMID:21245199; ISS; IEA
- SGCA: located in, NAS PMID:19899002; TAS; IEA
- PTGIR: is active in, IBA | located in, IDA (part of smooth muscle cell of the pulmonary artery) PMID:20622039; TAS PMID:7512962; TAS; IEA
- LRP12: is active in, IBA | located in, IDA PMID:12809483
- GABRA6: is active in, IBA | located in, TAS PMID:8632757; TAS; ISS; IEA
- CPNE1: is active in, IBA | located in, EXP PMID:21087455; EXP PMID:25450385; TAS; IEA
- CACNA1G: located in, IDA PMID:26715324; TAS; IEA
- CCR8: located in, EXP PMID:35041514; TAS PMID:8816377; TAS; IEA
- ENPP6: is active in, IBA | located in, IDA PMID:15788404; TAS; IEA
- STX1B: is active in, IBA | located in, TAS; ISS (part of hippocampal neuron; part of layer of hippocampus; part of cerebellum); IEA
- CHMP1B: located in, IDA PMID:24878737
- HTR1B: is active in, IDA PMID:1652050; IBA | located in, EXP PMID:10452531; IMP PMID:1315531; EXP PMID:1328844; EXP PMID:1348246; 8 more
- OR3A2: is active in, IBA | located in, TAS PMID:8921386; IEA
- GYPE: is active in, IBA | located in, TAS PMID:2295603; TAS PMID:7622054
- WWTR1: located in, EXP PMID:11118213; IEA
- CD33: is active in, IBA | located in, IDA; EXP PMID:10611343; IDA PMID:21278227; EXP PMID:28747436; 3 more
- RIPK2: is active in, IDA PMID:17355968 | located in, IEA
- GPR171: is active in, IDA PMID:24043826; IBA | located in, ISS; IEA
- DSG4: located in, EXP PMID:21495994; TAS; IEA
- SIGLEC9: is active in, IBA | located in, NAS PMID:10801860; TAS
- ANXA3: is active in, IBA | located in, IDA; IDA PMID:7526843
- CDC42BPB: located in, EXP PMID:21240187; IEA
- DRD5: is active in, IBA | located in, IDA PMID:10531415; IDA PMID:11500503; NAS PMID:1826762; TAS PMID:9457173; 2 more
- MRGPRX4: is active in, IDA PMID:31500698; IDA PMID:39476841; IBA | located in, IEA
- BTN3A3: located in, IDA PMID:22767497; TAS; IEA
- SPPL2B: located in, IDA; IDA PMID:16829952; IDA PMID:19114711; IDA PMID:21896273; 2 more
- TLR10: is active in, IBA | located in, NAS PMID:33576548; TAS
- IL10RB: is active in, IC PMID:16982608; IBA | located in, TAS PMID:10954742; TAS
- CHRM5: is active in, IBA | located in, TAS PMID:3272174; TAS; IEA
- AKAP5: located in, NAS PMID:1512224; TAS; IEA
- SLC18A2: located in, TAS PMID:8095030; TAS
- CX3CR1: is active in, IDA PMID:12055230 | located in, IDA; EXP PMID:28791023; TAS PMID:9390561; TAS; 1 more
- CD1A: located in, EXP PMID:11231314; EXP PMID:11600221; EXP PMID:18178838; NAS PMID:2447586; 2 more
- LRRC15: is active in, IBA | located in, IDA PMID:36228039; IDA PMID:36735681; IDA PMID:36757924; IEA
- TFR2 (transferrin receptor 2): located in, NAS PMID:10409623; IGI with B2M, HFE PMID:18353247; TAS; IEA
- LYN: is active in, IDA PMID:32958780; IBA | located in, IDA; IDA PMID:15173188; IDA PMID:20605918; TAS; 1 more
- CD320: is active in, IBA; IEA | located in, IDA PMID:10727470; EXP PMID:11418631; IDA PMID:18779389; TAS; 1 more
- SLC22A12: is active in, IBA | located in, IDA PMID:14694169; IDA PMID:16775029; IMP PMID:22194875; TAS
- MAGEA1: located in, TAS PMID:1840703
- PCDHA6: is active in, IBA | located in, TAS PMID:10380929; IEA
- GRIN2B: is active in, IBA | located in, IDA; IDA PMID:26875626; IDA PMID:26919761; IDA PMID:27839871; 9 more
- TGFB1 (transforming growth factor beta 1): located in, NAS PMID:20207738; TAS
- OXGR1: is active in, IBA | located in, IDA; EXP PMID:15141213; IMP PMID:36571463; EXP PMID:36919698; 2 more
- CBLB: is active in, IDA (part of CD4-positive, alpha-beta T cell) PMID:40101708; IBA
- ATP2B1: is active in, IBA | located in, IDA; IDA PMID:18029012; EXP PMID:35358416; TAS PMID:8396145; 2 more
- OSBPL6: is active in, IBA | located in, IDA; IDA PMID:14593528; EXP PMID:30028970; IEA
- IL1R2: is active in, IBA | located in, NAS PMID:23847621; TAS; IEA
- TRBV7-7: is active in, IBA | located in, NAS PMID:20452950; IEA
- ABCA1: located in, IDA; IDA PMID:10525055; IDA PMID:19556522; IDA PMID:23931754; 5 more
- SNX9: is active in, IBA | located in, IDA; IDA PMID:18388313; IEA
- GLP1R: is active in, IBA; IEA | located in, IDA; EXP PMID:19861722; EXP PMID:26308095; EXP PMID:27196125; 6 more
- BST2 (bone marrow stromal cell antigen 2): located in, IDA PMID:19036818; EXP PMID:19879838; IDA PMID:20399176; IDA PMID:20686043; 5 more
- TBC1D10C: located in, IDA PMID:17562788; TAS
- YES1: is active in, IBA | located in, IDA; IDA PMID:20605918; IEA
- GJA3: located in, IDA PMID:30044662; IEA
- ABCG2: is active in, IBA | located in, IDA; EXP PMID:15001581; EXP PMID:15769853; EXP PMID:15807535; 7 more
- NEU1: located in, IDA PMID:27917893; IEA
- IGHV5-10-1 (immunoglobulin heavy variable 5-10-1): located in, NAS PMID:20176268; NAS PMID:22158414; IEA
- HRH4: is active in, IBA | located in, EXP PMID:34439793; TAS; IEA
- CDC50B (cell division cycle 50 P4-ATPase accessory subunit B): is active in, IBA | located in, IDA PMID:20961850; IEA
- MAEA: located in, IDA PMID:9763581; IEA
- ABCC8: is active in, IBA | located in, EXP PMID:24814349; TAS; IEA
- GALR1 (galanin receptor 1): is active in, IBA | located in, IDA; EXP PMID:26365466; TAS PMID:7524088; TAS; 1 more
- SMIM1: is active in, IBA | located in, IDA (part of erythrocyte) PMID:23563606; IMP PMID:26452714; IEA
- HLA-DOA: located in, TAS PMID:3000765
- GAS1: is active in, IBA | located in, IDA PMID:8127893; TAS; ISS; IEA
- ARHGEF18: is active in, IBA | located in, IDA; EXP PMID:29601110; IEA
- GNAQ: is active in, IDA PMID:19001095 | located in, IDA; TAS PMID:10633085; TAS PMID:9175863; TAS; 1 more
- ITGA3: located in, IDA; IDA PMID:21310825; EXP PMID:32487760; TAS; 1 more
- ADRA1B: is active in, IBA | located in, IDA; TAS PMID:1328250; IDA PMID:24567387; TAS; 1 more
- AJAP1: located in, IDA (part of epithelial cell) PMID:14595118
- SLC39A6: is active in, IBA | located in, IDA; IDA PMID:12839489; IDA PMID:15642354; EXP PMID:18272141; 2 more
- SOD1: colocalizes with, IDA PMID:17077646; IDA PMID:17324120
- CLDN15: is active in, IBA | located in, EXP PMID:31188544; EXP PMID:35650657; IEA
- GNA14: located in, TAS PMID:10191087; TAS
- DBNL (drebrin like): located in, IDA; EXP PMID:14729663; IEA
- LIFR (LIF receptor subunit alpha): is active in, IC PMID:39532904 | located in, TAS PMID:1915266; TAS; IEA
- JAML: is active in, IBA | located in, IDA; IDA PMID:12869515; TAS; IEA
- ATP1B2: located in, TAS; ISS (part of astrocyte; part of central nervous system); IEA
- SMO: is active in, IBA | located in, IDA PMID:19304771; ISS; IEA
- CSK: is active in, IBA | located in, IPI with PAG1 PMID:10790433; TAS; ISS; IEA
- TRPM8: is active in, IBA | located in, EXP PMID:16174775; IDA PMID:25559186; TAS; IEA
- TMEM63B: is active in, IDA PMID:37421948; IDA PMID:39217145; IDA PMID:39716028; IBA | located in, IDA; IDA PMID:37543036; IDA PMID:38127458; IEA
- IGLV5-45: located in, NAS PMID:20176268; NAS PMID:22158414; IEA
- TRBV10-2: is active in, IBA | located in, NAS PMID:20452950; IEA
- IGHV1-45: located in, NAS PMID:20176268; NAS PMID:22158414; IEA
- IGLV1-40: located in, NAS PMID:20176268; NAS PMID:22158414; TAS; IEA
- RUSC2: located in, IDA PMID:30905672; IEA
- C9: located in, IDA PMID:26841934; NAS PMID:30552328
- SMURF1: is active in, IDA PMID:12151385 | located in, IEA
- TMEM120A: located in, IDA PMID:35013224; ISS; IEA
- KCNK3: is active in, IBA | located in, IMP PMID:12198146; IDA PMID:23169818; TAS PMID:9312005; TAS; 1 more
- GJA5 (gap junction protein alpha 5): located in, IDA PMID:22247482; IEA
- CD163: is active in, IBA | located in, IDA; TAS PMID:8370408; TAS; IEA
- BTK (Bruton tyrosine kinase): is active in, IBA | located in, IDA; EXP PMID:10196179; EXP PMID:10602036; IDA PMID:17823121; 3 more
- GSDMC: is active in, IDA PMID:32929201 | located in, EXP PMID:32929201; IEA
- NCSTN: is active in, IBA | located in, IDA PMID:15274632; TAS; IEA
- CARD14: located in, NAS PMID:11278692
- SLC26A11: is active in, IBA | located in, IDA PMID:12626430; TAS; IEA
- SYTL2: is active in, IBA | located in, IDA; IDA PMID:17182843; EXP PMID:18266782; EXP PMID:18812475; 2 more
- CA9: is active in, IBA | located in, IDA; IDA PMID:22087255; TAS; IEA
- EPHA3: is active in, IBA | located in, IDA; IDA PMID:11870224; IDA PMID:21135139; TAS; 1 more
- KARS1: located in, IDA; EXP PMID:15220430; IEA
- PSD4: located in, EXP PMID:12082148; EXP PMID:23603394; IEA
- GML: located in, TAS PMID:8934543; IEA
- OPN5: is active in, ISS (part of FBbt:00004200); IBA | located in, IDA PMID:31380578; IDA PMID:31730232; IEA
- CACNB2: located in, NAS PMID:9594024; TAS
- ENTPD3: is active in, IBA | located in, EXP PMID:10231536; TAS; IEA
- P2RY6: is active in, IBA | located in, IC PMID:8670200; TAS PMID:8670200; TAS; IEA
- LILRB2: is active in, IBA | located in, IC PMID:14971032; EXP PMID:20448110; TAS PMID:9079806; TAS; 1 more
- HLA-A: located in, IDA; NAS PMID:1431115; EXP PMID:21263072; NAS PMID:2437024; 10 more
- XKR5 (XK related 5): is active in, ISS; IEA | located in, ISS; IEA
- MS4A1: is active in, IBA | located in, IDA; EXP PMID:12920111; IDA PMID:23874341; NAS PMID:2448768; 1 more
- FER1L6 (fer-1 like family member 6): located in, IDA PMID:26707827; ISS; IEA
- SELP: located in, TAS PMID:1701178; IDA PMID:28011641; TAS; IEA
- ADRA2A: is active in, IDA PMID:29069590; IBA | located in, IDA PMID:10948191; IDA PMID:10948198; EXP PMID:23105096; IDA PMID:2823383; 2 more
- STRN3 (striatin 3): located in, IDA PMID:11251078
- OR1D2: is active in, IBA | located in, TAS PMID:8097991; TAS; IEA
- CRIPTO: located in, EXP PMID:27881714; TAS; IEA
- FCER2: located in, TAS PMID:2529542; IDA PMID:7544003; TAS; IEA
- TRABD2B: is active in, IBA | located in, IDA; IDA PMID:22726442; IEA
- MIP: is active in, IBA | located in, IDA PMID:11001937; EXP PMID:23116563; IDA PMID:24120416; EXP PMID:25946197; 3 more
- RAMP3: colocalizes with, IDA PMID:9620797 | located in, IDA; IDA PMID:15613468; IDA PMID:23674134; EXP PMID:32296767; 3 more
- ACP3: is active in, IBA | located in, EXP PMID:17638863; IDA PMID:17658863; EXP PMID:17897319; EXP PMID:20498373; 2 more
- KCNC1: located in, EXP PMID:25401298; TAS; IEA
- IGKV2-24 (immunoglobulin kappa variable 2-24): located in, NAS PMID:20176268; NAS PMID:22158414; IEA
- XG: is active in, IBA | located in, IDA PMID:7533029; IEA
- DSCAML1: is active in, IBA | located in, EXP PMID:11453658; TAS; IEA
- WDR20: located in, NAS PMID:30466959
- LITAF: located in, IDA; IMP PMID:16118794; EXP PMID:27582497; IEA
- AQP5 (aquaporin 5): is active in, IBA | located in, EXP PMID:23830519; IDA PMID:26569106; EXP PMID:8621489; TAS; 1 more
- ITGB8: located in, EXP PMID:1918072; TAS; IEA
- RHOU: is active in, IBA | located in, EXP PMID:16046391; EXP PMID:16472646; EXP PMID:17620058; TAS; 1 more
- SLAMF6: located in, IDA PMID:22184727; TAS; IEA
- LRRC8E: is active in, IBA | located in, IDA PMID:24790029; IMP PMID:26824658; IMP PMID:28193731; IDA PMID:33139539; 2 more
- RET: is active in, IDA PMID:9575150; IBA | located in, IDA; IDA PMID:19823924; EXP PMID:21994944; EXP PMID:23333276; 3 more
- TRAV1-1: located in, NAS PMID:20452950; IEA
- GJB2: located in, IDA PMID:12767933; EXP PMID:16849369; EXP PMID:17551008; EXP PMID:19340074; 5 more
- WWOX: colocalizes with, IDA PMID:19366691
- GHSR: is active in, IDA PMID:15232612; IDA PMID:35027551; IBA | located in, TAS; IEA
- TRBV5-3: is active in, IBA | located in, NAS PMID:20452950; IEA
- TULP3: located in, IDA; NAS PMID:11375483; IDA PMID:28154160; IEA
- ADCY6: is active in, IBA | located in, EXP PMID:17110384; TAS; IEA; ISS
- IL20RB (interleukin 20 receptor subunit beta): is active in, IC PMID:12351624; IBA | located in, TAS
- HAS3: is active in, IBA; IEA | located in, IDA PMID:25795779; IPI PMID:25795779; IDA PMID:26883802; EXP PMID:30394292; 3 more
- SLMAP (sarcolemma associated protein): located in, TAS PMID:9405447
- ARRDC4: is active in, IBA | located in, IDA; EXP PMID:23208550; IDA PMID:23236378; IEA
- SLC16A10: is active in, IBA | located in, EXP PMID:11827462; IDA PMID:18337592; EXP PMID:28754537; TAS; 1 more
- OR5V1: is active in, ISS; IBA | located in, IEA
- GPR87: is active in, IC PMID:17905198; IBA | located in, IEA
- IGHV1-18: located in, NAS PMID:20176268; NAS PMID:22158414; IEA
- FURIN: located in, EXP PMID:11799113; EXP PMID:9130696; EXP PMID:9412467; TAS; 1 more
- IGLV9-49: located in, NAS PMID:20176268; NAS PMID:22158414; IEA
- PIEZO1: is active in, IBA | located in, EXP PMID:22529292; EXP PMID:23479567; ISS; IEA
- SLC35G1: is active in, IBA | located in, IDA PMID:22084111; IEA
- LGALS1: is active in, IDA PMID:28992109
- IGHV3-21: located in, NAS PMID:20176268; NAS PMID:22158414; IEA
- GPRC5A: is active in, IBA | located in, IDA; IDA PMID:18000218; TAS PMID:9857033; IEA
- ASIC2: is active in, IDA PMID:10842183; IBA; IEA | located in, EXP PMID:8626462; TAS; IEA
- KCNAB1 (potassium voltage-gated channel subfamily A regulatory beta subunit 1): located in, IDA; EXP PMID:17540341; TAS; IEA
- LILRA4 (leukocyte immunoglobulin like receptor A4): is active in, IBA | located in, IDA PMID:16735691; EXP PMID:19564354; EXP PMID:24586760; EXP PMID:26172439; 1 more
- PCDH12: is active in, IBA | located in, TAS PMID:10380929; TAS PMID:10716726; EXP PMID:21402705; IEA
- OR10J5: is active in, IBA | located in, IDA PMID:28842679; TAS; IEA
- CD86: is active in, IC PMID:10606960; IDA (part of professional antigen presenting cell) PMID:7694363 | located in, IDA; NAS PMID:7513726; TAS; IEA
- GOLM1: located in, TAS PMID:10831838
- NEDD4L: colocalizes with, IDA PMID:22879586
- TAAR1: is active in, IBA; IEA | located in, TAS; IEA
- HCN4: located in, EXP PMID:10228147; EXP PMID:10430953; IDA PMID:12750403; IDA PMID:16407510; 3 more
- GPR37: is active in, IBA | located in, IDA PMID:11439185; IDA PMID:12150907; EXP PMID:25977097; EXP PMID:26869225; 3 more
- ACVR1: is active in, IBA | located in, IDA PMID:8242742; IEA
- GALR2: is active in, IBA | located in, TAS PMID:9480833; TAS; IEA
- KRIT1: is active in, IBA | located in, IDA PMID:17916086; IEA
- TENM4 (teneurin transmembrane protein 4): is active in, IBA | located in, IDA PMID:26188006; IEA
- LILRA2: is active in, IBA | located in, EXP PMID:12529506; IDA PMID:22479404; IDA PMID:27572839; IEA
- KCNMB4: located in, IDA PMID:10692449; TAS
- KCTD7: is active in, IBA | located in, IDA PMID:22748208; IEA
- STAB2: located in, IDA PMID:12077138; EXP PMID:17675564; TAS; IEA
- ZNRF3: is active in, IBA | located in, IDA PMID:22575959; TAS; IEA
- IGHV2-70D: located in, NAS PMID:20176268; NAS PMID:22158414; IEA
- TNFSF12: located in, TAS PMID:9560343; TAS; IEA
- ITGB1: located in, IDA; NAS PMID:10455171; IDA PMID:12869515; IDA (part of platelet) PMID:16803572; 6 more
- SLC30A4: is active in, IBA | located in, IDA PMID:25657003
- PSCA: is active in, IBA | located in, IDA; TAS PMID:9465086; TAS; IEA
- SLAMF1: is active in, IDA PMID:10972291 | located in, EXP PMID:11806999; IEA
- SCN10A: is active in, IDA PMID:23115331 | located in, IEA; ISS
- CHP2: is active in, IBA | located in, IDA PMID:21392185; IEA
- CABP2: is active in, IBA | located in, IDA PMID:19338761; IEA
- KIR3DS1: is active in, IBA | located in, NAS PMID:8662091; TAS; IEA
- IGHV4-30-4: located in, NAS PMID:20176268; NAS PMID:22158414; IEA
- PRRG2: is active in, IBA | located in, IDA PMID:17502622; TAS PMID:9256434; IEA
- CD37: is active in, IBA | located in, EXP PMID:17182550; EXP PMID:22624718; EXP PMID:26784544; IEA
- MUC12: located in, NAS PMID:10463611; TAS
- TRAT1: located in, IDA; IDA PMID:11390434; TAS PMID:9687533; TAS; 1 more
- RYK: is active in, IBA | located in, TAS PMID:8386829; TAS; ISS; IEA
- ENPP7: is active in, IBA | located in, EXP PMID:12671034; IDA PMID:15205117; TAS; IEA
- VAMP2: is active in, IBA | located in, TAS PMID:1976629; TAS; ISS; IEA
- IGSF23: is active in, IBA | located in, IDA PMID:31560140; IEA
- OPRL1: is active in, IBA | located in, IDA PMID:12568343; IDA PMID:8137918; TAS; IEA
- FCHSD2: is active in, IBA | located in, IDA; EXP PMID:14627983; IDA PMID:29887380; EXP PMID:30249660; 1 more
- PSENEN: located in, IDA PMID:15274632; EXP PMID:24941111; TAS; IEA
- IGKV1-6: located in, NAS PMID:20176268; NAS PMID:22158414; IEA
- PLXNB1: is active in, IBA | located in, NAS PMID:10520995; EXP PMID:12533544; IDA PMID:19843518; TAS; 1 more
- KCNN4: is active in, IBA | located in, IDA; IDA PMID:15831468; IDA PMID:24591580; IDA PMID:26148990; 2 more
- TRAV8-3: located in, NAS PMID:20452950; IEA
- RAB5A: is active in, IBA | located in, EXP PMID:23815289; IEA
- ICAM5: is active in, IBA | located in, TAS PMID:8995416; TAS; ISS; IEA
- RGS1: located in, TAS PMID:10480894; TAS; IEA
- PRMT8 (protein arginine methyltransferase 8): is active in, IBA | located in, IDA PMID:16051612; IDA PMID:18320585; EXP PMID:26876602; IEA
- IGHA1: located in, NAS PMID:20176268; NAS PMID:22158414; IEA
- PLEKHH2: located in, IDA PMID:22832517; IEA
- TLR2: is active in, IDA PMID:16880211; IDA PMID:20406817; IBA | located in, IDA; IDA PMID:11274165; NAS PMID:16893894; IDA (part of gingival epithelial cell) PMID:19509287; 3 more
- FAP (fibroblast activation protein alpha): is active in, IBA | located in, NAS PMID:10455171; IDA PMID:10593948; EXP PMID:12376466; EXP PMID:16651416; 2 more
- SLC46A1 (solute carrier family 46 member 1): is active in, IDA PMID:29344585; IDA PMID:32893190; IDA PMID:34619546; IBA; 1 more | located in, IDA; IDA PMID:17129779; EXP PMID:17156779; EXP PMID:17446347; 8 more
- MMP14: is active in, IDA PMID:8015608; IBA | located in, IDA PMID:15351710; IDA (part of epithelial cell) PMID:24859005; TAS PMID:8015608; TAS; 1 more
- PTK7: is active in, IBA | located in, IDA; TAS PMID:7478540; IEA
- SLC19A2: is active in, IBA | located in, IDA (part of intestine; part of epithelial cell) PMID:21836059; TAS; IEA
- TRAV5: located in, NAS PMID:20452950; IEA
- OPRD1: is active in, IBA | located in, TAS PMID:10788493; IDA PMID:22184124; TAS PMID:7808419; TAS; 1 more
- CHMP3: located in, IDA PMID:16740483; IDA PMID:24878737
- KISS1R: is active in, IDA PMID:18772143; IBA | located in, IDA; TAS; IEA
- GPER1: is active in, IBA | located in, IDA PMID:15539556; IDA PMID:19931550; IDA PMID:21149639; IDA PMID:21427217; 4 more
- IL1RAPL1: is active in, IBA | located in, IDA PMID:12783849; TAS; IEA
- IGKV3D-20: located in, NAS PMID:20176268; NAS PMID:22158414; TAS; IEA
- NKTR (natural killer cell triggering receptor): located in, IDA; EXP PMID:8421688; IEA
- P2RY2: is active in, IBA | located in, TAS PMID:8159738; TAS; IEA
- DNAJC9: located in, IDA; IDA (existence overlaps response to heat) PMID:17182002; IEA
- ENTREP1 (endosomal transmembrane epsin interactor 1): located in, IDA PMID:34927784; IEA
- CDHR2: is active in, IBA | located in, IDA PMID:24725409; IEA
- IGKV1D-17: located in, NAS PMID:20176268; NAS PMID:22158414; IEA
- GRAMD1B: is active in, IBA | located in, IDA; IDA PMID:30220461; IEA
- DNER: located in, IDA PMID:11950833; IEA
- FAT1: is active in, IBA | located in, IDA PMID:15922730; TAS PMID:8586420; IEA
- C2CD2L: located in, IDA; EXP PMID:28209843; IEA
- TRBC2: located in, NAS PMID:20452950; IDA PMID:31461748; IEA
- SCRIB: colocalizes with, IDA PMID:16611247 | located in, IDA; IDA PMID:15182672; IDA PMID:19386766; IDA PMID:21849460; 2 more
- TBXA2R: is active in, IBA | located in, IDA; TAS PMID:1825698; TAS PMID:8119956; TAS; 1 more
- ANTXR1: is active in, IDA PMID:30241478; IBA | located in, EXP PMID:16762926; TAS; IEA
- LAG3: is active in, IDA PMID:35761082; IBA; IEA | located in, EXP PMID:1380059; EXP PMID:1692078; EXP PMID:9634475; TAS; 1 more
- SCN11A: is active in, IDA PMID:12384689; IMP PMID:24036948; IMP PMID:24776970 | located in, IEA
- CD69: is active in, IDA PMID:37039481; IBA | located in, TAS PMID:8340758; IEA
- NGFR: is active in, IBA | located in, IDA; IDA PMID:16712417; TAS PMID:3022937; TAS; 1 more
- TNK2: is active in, IBA | located in, IDA; IDA PMID:20333297; IDA PMID:20979614; IEA
- SLCO3A1: located in, IDA (part of myoepithelial cell of lactiferous duct) PMID:21278488; TAS
- TRBV18: is active in, IBA | located in, NAS PMID:20452950; IEA
- ARF1: is active in, IBA | located in, TAS PMID:8529647
- IFNGR2: is active in, IDA PMID:20015550; IBA | located in, HDA PMID:16780588; EXP PMID:27599734; TAS PMID:8910544; TAS; 1 more
- SORCS2: located in, EXP PMID:22155786; EXP PMID:24908487; IEA
- LAX1: is active in, IBA | located in, IDA; EXP PMID:12359715; IEA
- CLDN11: is active in, IBA | located in, IDA PMID:20375010; IEA
- JAM2: is active in, IBA | located in, IDA; NAS PMID:10779521; IDA PMID:11590146; IMP PMID:31851307; 2 more
- TRBV6-1: is active in, IBA | located in, NAS PMID:20452950; IEA
- SLC26A9: is active in, IDA PMID:26801567; IBA | located in, EXP PMID:17673510; TAS; IEA
- LYPD6: located in, EXP PMID:25680266; IEA
- PTPRE: located in, IDA PMID:10980613; IEA
- NDRG1: located in, IDA PMID:12432451; IEA
- TRAV26-1 (T cell receptor alpha variable 26-1): located in, NAS PMID:20452950; IEA
- CLDN16 (claudin 16): is active in, IBA | located in, EXP PMID:10390358; EXP PMID:14628289; EXP PMID:16234325; EXP PMID:16528408; 3 more
- TRBV5-1: is active in, IBA | located in, NAS PMID:20452950; IEA
- TRPC5: is active in, IBA | located in, TAS PMID:10493832; EXP PMID:16284075; IMP PMID:38959890; TAS; 1 more
- RAMP2: colocalizes with, IDA PMID:9620797 | located in, EXP PMID:32296767; TAS PMID:9620797; TAS; IEA
